Drugs and their targets in the Therapeutic Target Database (DSigDB)
Organism: Homo sapiens

CHEMBL1210476: inhibitor of GSK3B
CHEMBL1086640: inhibitor of GSK3B
CHEMBL1086174: inhibitor of GSK3B
CHEMBL1086175: inhibitor of GSK3B
Paullone: inhibitor of GSK3B
Manzamine A: inhibitor of GSK3B, CDK5
leucettamine B: inhibitor of GSK3B, GSK3A
CHEMBL556256: inhibitor of GSR
3,6-DIHYDROXY-XANTHENE-9-PROPIONIC ACID: inhibitor of GSR
CHEMBL224976: inhibitor of GSR
CHEMBL563619: inhibitor of GSR
3-Nitro-L-tyrosine: inhibitor of GSR
AGN-PC-0BEOS3: inhibitor of GSR
methylene blue: inhibitor of GSR
glutathione ox: inhibitor of GSR
4-Nitro-2,1,3-benzothiadiazole: inhibitor of GSR
TS4: inhibitor of GSR
3-(prop-2-ene-1-sulfinyl)-propene-1-thiol: inhibitor of GSR
oxiglutatione: inhibitor of GSR
Cinaciguat: activator of GUCY1B3
Linaclotide acetate: activator of GUCY2C; drug s of GUCY2C
Linzess: activator of GUCY2C; drug s of GUCY2C
2-[(2-methoxy-5-methylphenoxy)methyl]pyridine: inhibitor of HBB, HBA1, HBA2
Trimesic acid: inhibitor of HBB, HBA1, HBA2
4-(2-Carboxyvinyl)benzoic acid: inhibitor of HBB, HBA1, HBA2
IRON DEXTRAN: activator of HBB, HBA1, HBA2; drug s of HBB, HBA1, HBA2
4-[(5-methoxy-2-methylphenoxy)methyl]pyridine: inhibitor of HBB, HBA1, HBA2
2,6-Naphthalenedicarboxylic acid: inhibitor of HBB, HBA1, HBA2
IRON: activator of HBB, HBA1, HBA2; drug s of HBB, HBA1, HBA2
sebacic acid: inhibitor of HBB, HBA1, HBA2
CHEMBL456145: inhibitor of HCAR3, HCAR2
SureCN1868458: inhibitor of HCAR3, HCAR2
4,5,6,7-Tetrahydro-1H-indazole-3-carboxylic acid: inhibitor of HCAR3, HCAR2
5-Butyl-2H-pyrazole-3-carboxylic acid: inhibitor of HCAR3, HCAR2
CHEMBL341520: inhibitor of HCAR3, HCAR2
1H-Pyrazole-3-carboxylic acid: inhibitor of HCAR3, HCAR2
SureCN1867121: inhibitor of HCAR3, HCAR2
5-phenethyl-1H-pyrazole-3-carboxylic Acid: inhibitor of HCAR3, HCAR2
CHEMBL129326: inhibitor of HCAR3, HCAR2
3-propyl-1H-pyrazole-5-carboxylic acid: inhibitor of HCAR3, HCAR2
